# beta-1,3-galactosyltransferase activity

Organism: Drosophila melanogaster
Source: Gene Ontology annotations
Aspect: molecular function
Evidence codes: IDA direct assay

Catalysis of the transfer of a galactose residue from a donor molecule to an oligosaccharide, forming a beta-1,3-linkage.

Genes annotated directly (5):
- CG8708 (uncharacterized protein): enables, IDA PMID:16128800
- C1GalTA (Core 1 Galactosyltransferase A): enables, IDA PMID:16128800
- CG2975 (uncharacterized protein): enables, IDA PMID:16128800
- CG34056 (uncharacterized protein): enables, IDA PMID:16128800
- GalT1 (beta1,3-galactosyltransferase 1): enables, IDA PMID:25940448

Further genes annotated to more specific terms (13):
CG11357, CG18558, CG2983, CG30036, CG30037, CG3038, CG3119, CG34057, CG34451, CG34452, CG8668, CG8673, tgy

Identifier: GO:0048531
Parent terms: is a galactosyltransferase activity
Child terms with annotated genes: N-acetyl-beta-D-glucosaminide beta-(1,3)-galactosyltransferase activity (7); N-acetylgalactosaminide beta-1,3-galactosyltransferase activity (11)
